# Decreased liver function

Organism: Homo sapiens
Source: Enrichr library DisGeNET
Set type: genes associated with a disease
Resource: https://www.disgenet.org

Genes (38):
ADK, BCS1L, BLVRA, COA5, COA7, COA8, COG2, COX10, COX14, COX20, COX6B1, DDOST, FADD, FASTKD2, GALT, LARS2, LIPT1, MARS1, MT-TN, MT-TS1, MTM1, OCLN, PET100, PEX10, PEX13,
PEX16, PEX2, PEX26, RMND1, SCO1, SLC25A15, SLC30A10, STT3B, TACO1, TALDO1, TRMT10C, USP18, VMA12
